# positive regulation of calcineurin-NFAT signaling cascade

Organism: Canis lupus familiaris
Source: Gene Ontology annotations
Aspect: biological process
Evidence codes: IBA biological aspect of ancestor; IEA electronic annotation

Any process that activates or increases the frequency, rate or extent of signaling via the calcineurin-NFAT signaling cascade.

Genes annotated directly (2):
- C10orf71: involved in, IBA; IEA
- CHP2 (calcineurin like EF-hand protein 2): involved in, IBA; IEA

Genes annotated directly: involved in, IEA (7):
CAMTA1, CHERP, CIB1, PTBP1, SLC9A1, LMCD1, SPPL3

Identifier: GO:0070886
Synonyms: positive regulation of calcineurin-NFAT signalling cascade; up regulation of calcineurin-NFAT signaling cascade; up-regulation of calcineurin-NFAT signaling cascade; upregulation of calcineurin-NFAT signaling cascade
Parent terms: is a regulation of calcineurin-NFAT signaling cascade; is a positive regulation of calcineurin-mediated signaling
Regulates: positively regulates calcineurin-NFAT signaling cascade
